# autosomal dominant progressive external ophthalmoplegia with mitochondrial DNA deletions 2

Organism: Homo sapiens
Source: Rat Genome Database disease ontology annotations
Evidence codes: EXP inferred from experiment; IAGP association of genotype and phenotype

A chronic progressive external ophthalmoplegia that has material basis in heterozygous mutation in the SLC25A4 gene on chromosome 4q35.1.

Genes annotated directly (1):
- SLC25A4 (solute carrier family 25 member 4): EXP from CTD; IAGP from ClinVar; IAGP from OMIM; 3 more

Identifier: DOID:0111517
Synonyms: PEOA2; progressive external ophthalmoplegia, autosomal dominant 2
Parent terms: is a autosomal dominant disease; is a chronic progressive external ophthalmoplegia
